# Cerebrotendinous Xanthomatosis (CTX)

Organism: Mus musculus
Source: PathWhiz, Enrichment Map gene sets
Note: members projected from human orthologs

Genes (17):
- Cyp8b1 (cytochrome P450, family 8, subfamily b, polypeptide 1)
- Amacr (alpha-methylacyl-CoA racemase)
- Hsd3b7 (hydroxy-delta-5-steroid dehydrogenase, 3 beta- and steroid delta-isomerase 7)
- Baat (bile acid-Coenzyme A: amino acid N-acyltransferase)
- Cyp27a1 (cytochrome P450, family 27, subfamily a, polypeptide 1)
- Slc27a5 (solute carrier family 27 (fatty acid transporter), member 5)
- Cyp7b1 (cytochrome P450, family 7, subfamily b, polypeptide 1)
- Acox2 (acyl-Coenzyme A oxidase 2, branched chain)
- Cyp7a1 (cytochrome P450, family 7, subfamily a, polypeptide 1)
- Hsd17b4 (hydroxysteroid (17-beta) dehydrogenase 4)
- Cyp46a1 (cytochrome P450, family 46, subfamily a, polypeptide 1)
- Akr1c6 (aldo-keto reductase family 1, member C6)
- Cyp39a1 (cytochrome P450, family 39, subfamily a, polypeptide 1)
- Lipa (lipase A, lysosomal acid type)
- Ch25h (cholesterol 25-hydroxylase)
- Scp2 (sterol carrier protein 2, liver)
- Akr1d1 (aldo-keto reductase family 1, member D1)

Identifier: PW000196
